Disease: dehydrated hereditary stomatocytosis 1
Species: Mus musculus
Database: Rat Genome Database disease ontology annotations
Description: A dehydrated hereditary stomatocytosis that has material basis in heterozygous mutation in the PIEZO1 gene on chromosome 16q24.3.
Identifier: DOID:0111576
Synonyms: dehydrated hereditary stomatocytosis 1 with or without pseudohyperkalemia and/or perinatal edema; Dehydrated Hereditary Stomatocytosis, Pseudohyperkalemia, and Perinatal Edema; DEHYDRATED HEREDITARY STOMATOCYTOSIS WITH OR WITHOUT PSEUDOHYPERKALEMIA AND/OR PERINATAL EDEMA; dehydrated hereditary stomatocytosis with or without pseudohyperkalemia and-or perinatal edema hemophagocytic lymphohistiocytosis; DHS1; familial pseudohyperkalemia 1, due to red cell leak
Parent terms: is a autosomal dominant disease; is a dehydrated hereditary stomatocytosis; is a Hyperkalemia; is a Hydrops Fetalis
Evidence codes: IAGP association of genotype and phenotype; ISO sequence orthology

Genes annotated directly (1):
- Piezo1 (piezo-type mechanosensitive ion channel component 1): IAGP from MouseDO; ISO from CTD; ISO from OMIM; 2 more
